Papaver rhoeas: curated Gene Ontology annotations
Source: UniProt-GOA
Evidence codes: IDA direct assay

rejection of self pollen (biological process, GO:0060320)
- S1 (Self-incompatibility protein S1): involved in, IDA PMID:8134385
